Striatonigral Degeneration
Homo sapiens, DisGeNET, all sources

UMLS: C0270733
Class: Disease or Syndrome

Score 0.3 or more (1):
COQ2

Score below 0.1, mostly text-mined (6):
SNCA, PLP1, PTHLH, PRDX5, VAC14, PDXP
